Structure: ABplapaaaaa
Species: Caenorhabditis elegans
Database: WormBase anatomy annotations
Description: embryonic cell
Identifier: WBbt:0005967
Parent terms: is a apoptotic cell; is a embryonic cell

Genes expressed here (4):
- egl-18 (Putative transcription factor egl-18): WBPaper00004833
- elt-6 (Transcription factor elt-6): WBPaper00004833
- hcp-3 (Histone H3-like centromeric protein hcp-3): uncertain, WBPaper00005281
- ten-1 (EGF-like domain-containing protein;Teneurin-1;Tox-GHH domain-containing protein): WBPaper00025239
